Organism: Homo sapiens
Source: Enrichr library Epigenomics Roadmap HM ChIP-seq
Set type: genes marked by a histone modification in a cell type, from ChIP-seq
Resource: http://www.roadmapepigenomics.org/

Genes (16):
- ARHGAP39 (Rho GTPase activating protein 39)
- CDH9 (cadherin 9)
- FSIP2 (fibrous sheath interacting protein 2)
- NOS3 (nitric oxide synthase 3)
- NOXRED1 (NADP dependent oxidoreductase domain containing 1)
- OR10AD1 (olfactory receptor family 10 subfamily AD member 1)
- OR2L2 (olfactory receptor family 2 subfamily L member 2)
- OR2L3 (olfactory receptor family 2 subfamily L member 3)
- OR2L5 (olfactory receptor family 2 subfamily L member 5)
- OR2L8 (olfactory receptor family 2 subfamily L member 8)
- OR5AP2 (olfactory receptor family 5 subfamily AP member 2)
- OR5D18 (olfactory receptor family 5 subfamily D member 18)
- OR9G1 (olfactory receptor family 9 subfamily G member 1)
- PCDHGA2 (protocadherin gamma subfamily A, 2)
- PCDHGA6 (protocadherin gamma subfamily A, 6)
- TYW2 (tRNA wybutosine-synthesizing protein 2)

Set: H3K9me3 CD4+ CD25- CD45RO+ Memory Primary Cells
